Organism: Homo sapiens
Source: ChEA3 tissue library, retina
Content: genes co-expressed with the factor in samples of this tissue

Co-expressed genes (300):
CRTC1, INCA1, MAG, UPK2, RP13-401N8.3, TNFSF12, RASAL3, RP11-179A10.2, HTR1E, GGT2P, GLUD2, IGLJ1, IGKJ5, REG1A, DNM1P50, LLNLR-304A6.2, DUSP5P2, FTLP10, TRIM64, RP11-452D2.1, SPDYE7P, AKR1B1P6, CCDC42, BAK1P1, PTGES3P4,
IGLVIV-66-1, C16orf46, RP11-284B18.3, C5orf47, ATP6V0CP2, DUX4L25, RP11-216M21.4, PDE4DIPP1, RP11-453N3.7, RP5-937E21.1, OR10G1P, TRMT112P1, FAM166AP3, RP11-697E23.1, RP1-43O17.1, TSKS, DUX4L45, AP000361.2, SLC2AXP1, RP1-241P17.7, RP1-215K18.4, OR4A41P, AC007969.4, CEACAM21, RP11-149F8.4,
RP11-547M24.1, TPSD1, CTD-2314B22.2, SOHLH1, OR5G1P, OR5BN2P, RP3-393B19.1, RP11-490D19.8, UBE2V1P11, RP11-483E23.7, RP11-259P15.1, AC023491.2, RP11-101K23.1, RP11-341A22.1, SOCS5P2, IGHV1OR15-9, RP11-56P9.4, TRBV9, GPBAR1, IGHD3-16, HSPE1P14, RP11-681N23.1, RP11-95P2.4, VN1R7P, ADAM20P3,
OR10X1, LINC03052, POM121L8P, TXNP7, SYNE4, RP11-486M3.2, IGKV1D-32, DPH3P2, FKBP4P2, KRTAP4-5, ELK1P1, RP5-964H19.4, ARL2BPP7, RP11-178C3.7, RP11-435I3.1, SS18L2P2, KNCN, TRAV15, DEFB112, RPSAP62, OR11H2, RP11-191A15.4, IGKJ3, RP11-568J23.7, OR10H1,
RP11-750I4.2, RP11-405F3.2, RP11-557C9.3, GPM6BP3, RP11-758I14.2, MTCYBP8, OR4R2P, GATA1, RAB9BP1, CTD-2282P23.1, RP11-152F13.10, IGLV10-67, CSTP2, HAUS4P1, AC136616.1, OR7E46P, TAAR2, RP11-298E10.1, OR2Q1P, RP11-192C21.3, IGHV3-63, SRRM1P2, MTND1P33, VN1R66P, REXO1L8P,
FKBP4P8, C11orf21, ADAM6, OR4A46P, HMGB3P5, RP11-558F24.2, B3GNT2P1, CYP2A7P1, RP11-395A23.1, AC013269.5, IGKV1OR2-2, RP11-132M7.2, OR7E5P, CTC-457E21.5, RP11-388E23.4, MAPRE1P3, RP11-340M11.1, RP11-294L11.1, SLC20A1P1, AC106883.1, OR51A2, RP11-472E5.3, RP3-455E7.1, RP11-1113L8.6, BPIFB3,
RP11-1036E20.7, RP3-455H14.1, MTND3P5, SNRPGP6, OR4K5, OR10J1, AP000351.13, RP11-483E23.9, GPR3, TSPY5P, SLC9A3P2, SDHCP1, IGKV1D-33, RP11-560A7.1, IGLL4P, IGLV2-33, RP11-417L14.1, RP11-88E18.1, PRKACG, RP11-459O16.7, TAAR9, CTD-2117L12.3, GS1-600G8.4, BNIP3P32, HMGB3P17,
KRTAP13-1, RP11-72M10.2, SOX18, OR2S1P, OR5D14, AP000593.6, OR5H8, HNRNPA1P65, RP11-10L12.1, RPEP2, OR8H2, OR4C15, KRTAP5-3, AL662852.1, AL929561.1, BX248413.1, CR388407.1, CR547123.1, CR933783.1, OR5F2P, RP11-471G13.2, GAPDHP53, ERVW-2, RP4-742C19.12, ABCD1P3,
TTC24, VN1R4, RP11-104C4.2, RP11-32B5.2, RP11-314A15.2, MTCO2P20, RP11-322L17.1, ARL2BPP6, HDGFL1, VN2R17P, CCDC169-SOHLH2, SLC28A1, MTND3P17, FABP12P1, BNIP3P41, BNIP3P35, NPM1P11, RP3-428A13.1, GPR174, AC016561.1, MIPEPP2, RPS27P5, IGKV1-17, FRG2IP, SNRPGP11,
RP11-132E11.3, RP11-169K19.1, MARK2P11, RP11-212J19.1, AWAT1, NTF6A, RP11-266I3.7, RP11-576N17.4, RP11-812E19.13, RP11-566K19.5, SPDYC, PRR9, CTD-2319I12.9, AC019097.7, OR4F5, RP11-393B14.2, GAPDHP27, RP4-633H17.2, ACTBP1, RP11-613F22.7, MRPL50P2, GAPDHP15, OR5D18, RP13-278H16.2, SOFU1,
CHRNA9, RPSAP34, NTF6G, IGBP1P5, RTL9, API5P2, CLDN25, MTND6P12, MRPS15P1, RP11-955H22.2, GOLGA6L17P, RP3-359N14.1, AC008850.3, CTSLP4, OR10H5, IGKV1-6, KRTAP19-4, OR4X1, KLF3P2, RP1-153P14.3, SP7, RP11-365P13.6, OR10D3, OR8U1, RP13-644M16.3,
C19orf84, ATP8A2P1, Z95114.7, ADGRE3, RP3-358H7.1, OR13F1, IGHJ4, CCNB1IP1P3, GGTLC1, OR7E105P, GJA10, RP11-548K12.12, RPA2P2, HSD3BP1, MDP1, RP11-438P9.2, HNRNPA1P71, EEF1GP6, MYO5BP1, RP11-293B7.1, OR10P1, RP1-102E24.6, PCMTD1P1, RPL31P33, ASTL

Transcription factor: THAP8 (THAP domain containing 8)
